Organism: Homo sapiens
Source: Harmonizome dataset PFOCR Pathway Figure Associations 2024
Set type: pathway
Association: protein-pathway associations extracted from figures in published literature
Measurement: association by literature curation

Genes (7):
- BDNF (brain derived neurotrophic factor)
- CCL2 (C-C motif chemokine ligand 2)
- CCR2 (C-C motif chemokine receptor 2)
- CX3CR1 (C-X3-C motif chemokine receptor 1)
- ERBB2 (erb-b2 receptor tyrosine kinase 2)
- GRK2 (G protein-coupled receptor kinase 2)
- NRG1 (neuregulin 1)

Gene list: PMC3077564__F3
Activation of glia and neurons in the dorsal horn of the spinal cord after peripheral injury (Pathway Figure Optical Character Recognition, )
Study: PMC3077564
Link: https://pfocr.wikipathways.org/figures/PMC3077564__F3.html
